Organism: Canis lupus familiaris
Source: Gene Ontology annotations
Aspect: molecular function
Evidence codes: IBA biological aspect of ancestor; IEA electronic annotation

Genes annotated directly (2):
- SYNCRIP (synaptotagmin binding cytoplasmic RNA interacting protein): enables, IBA
- NUCLEOLIN (nucleolin multifunctional protein): enables, IBA; IEA

Genes annotated directly: enables, IEA (11):
- CCT5 (chaperonin containing TCP1 subunit 5)
- DHX36 (DEAH-box helicase 36)
- GNL3 (G protein nucleolar 3)
- IGF2BP1
- IGF2BP2
- IGF2BP3
- LARP1 (La ribonucleoprotein 1, translational regulator)
- LARP6 (La ribonucleoprotein 6, translational regulator)
- PRRC2A (proline rich coiled-coil 2A)
- RPS13 (ribosomal protein S13)
- UTP23 (UTP23 small subunit processome component)

GO term: mRNA 5'-UTR binding
Binding to an mRNA molecule at its 5' untranslated region.
Identifier: GO:0048027
Synonyms: mRNA 5' UTR binding
Parent terms: is a mRNA binding
